# establishment of meiotic spindle orientation

Organism: Homo sapiens
Source: Gene Ontology annotations
Aspect: biological process
Evidence codes: IEA electronic annotation; ISS sequence or structural similarity

Any process that set the alignment of meiotic spindle relative to other cellular structures.

Genes annotated directly (4):
- MOS (MOS proto-oncogene, serine/threonine kinase): involved in, ISS (happens during female meiosis I); IEA
- SKA1 (spindle and kinetochore associated complex subunit 1): involved in, ISS; IEA
- SKA2 (spindle and kinetochore associated complex subunit 2): involved in, ISS; IEA
- SKA3 (spindle and kinetochore associated complex subunit 3): involved in, ISS; IEA

Identifier: GO:0051296
Synonyms: establishment of spindle orientation involved in meiotic cell cycle; meiotic spindle orientation; orienting of meiotic spindle
Parent terms: is a establishment of spindle orientation; is a establishment of meiotic spindle localization
